Smith-Lemli-Opitz Syndrome
Homo sapiens, Harmonizome dataset DisGeNET Gene-Disease Associations

OMIM mapping confirmed by DO. [LS]. (Human Disease Ontology, DOID_14692)

Link: https://www.disgenet.org/browser/0/1/0/C0175694
Set type: disease
Association: gene-disease associations curated from genetic association studies
Measurement: genetic association by data aggregation from genome-wide association and other genetic association studies

Genes (30):
- ABCA1 (ATP binding cassette subfamily A member 1)
- ACAD8 (acyl-CoA dehydrogenase family member 8)
- ACADSB (acyl-CoA dehydrogenase short/branched chain)
- APEX1 (apurinic/apyrimidinic endodeoxyribonuclease 1)
- APOE (apolipoprotein E)
- AUH (AU RNA binding methylglutaconyl-CoA hydratase)
- CTNNB1 (catenin beta 1)
- CTSD (cathepsin D)
- DHCR7 (7-dehydrocholesterol reductase)
- FDFT1 (farnesyl-diphosphate farnesyltransferase 1)
- FZD1 (frizzled class receptor 1)
- FZD5 (frizzled class receptor 5)
- GJB6 (gap junction protein beta 6)
- HMGCR (3-hydroxy-3-methylglutaryl-CoA reductase)
- HTR1A (5-hydroxytryptamine receptor 1A)
- KCNMA1 (potassium calcium-activated channel subfamily M alpha 1)
- LDLR (low density lipoprotein receptor)
- MED19 (mediator complex subunit 19)
- NOS1 (nitric oxide synthase 1)
- NOS2 (nitric oxide synthase 2)
- PAX6 (paired box 6)
- POMC (proopiomelanocortin)
- RHO (rhodopsin)
- SAFB (scaffold attachment factor B)
- SC5D (sterol-C5-desaturase)
- SHH (sonic hedgehog signaling molecule)
- SLC67A1 (solute carrier family 67 member 1)
- STS (steroid sulfatase)
- TRPA1 (transient receptor potential cation channel subfamily A member 1)
- TRPV1 (transient receptor potential cation channel subfamily V member 1)
